Organism: Danio rerio
Source: Gene Ontology annotations
Aspect: molecular function
Evidence codes: IEA electronic annotation

Genes annotated directly (1):
- enpep: enables, IEA

GO term: glutamyl aminopeptidase activity
Catalysis of the release of a N-terminal glutamate (and to a lesser extent aspartate) from a peptide.
Identifier: GO:0004230
Parent terms: is a aminopeptidase activity
